# prosencephalon neural crest

Organism: Mus musculus
Source: Alliance of Genome Resources curated wild-type expression
Aspect: anatomical structure

Genes expressed here (2):
- Crabp1 (cellular retinoic acid binding protein I): (TS14, RNA in situ) PMID:10662648
- Sox10 (SRY (sex determining region Y)-box 10): (TS14, RNA in situ) PMID:12086465

Identifier: EMAPA:16524
Parent terms: is a future brain neural crest; part of prosencephalon
Child terms with annotated genes: future diencephalon neural crest (1)
